Organism: Homo sapiens
Source: Enrichr library BioPlex 2017
Set type: proteins that physically interact with the named protein or belong to its complex
Resource: http://bioplex.hms.harvard.edu/

Genes (31):
- EIF2B1 (eukaryotic translation initiation factor 2B subunit alpha)
- PEX19 (peroxisomal biogenesis factor 19)
- SLC67A1 (solute carrier family 67 member 1)
- EIF2B3 (eukaryotic translation initiation factor 2B subunit gamma)
- XPO6 (exportin 6)
- ATR (ATR checkpoint kinase)
- PI4KA (phosphatidylinositol 4-kinase alpha)
- EIF2B4 (eukaryotic translation initiation factor 2B subunit delta)
- EXOC7 (exocyst complex component 7)
- COG7 (component of oligomeric golgi complex 7)
- SAAL1 (serum amyloid A like 1)
- LTN1 (listerin E3 ubiquitin protein ligase 1)
- COG4 (component of oligomeric golgi complex 4)
- SLC38A7 (solute carrier family 38 member 7)
- RANBP6 (RAN binding protein 6)
- IQCB1 (IQ motif containing B1)
- EXOC6B (exocyst complex component 6B)
- EXOC5 (exocyst complex component 5)
- THADA (THADA armadillo repeat containing)
- CIP2A (cellular inhibitor of PP2A)
- TNPO2 (transportin 2)
- EIF2B5 (eukaryotic translation initiation factor 2B subunit epsilon)
- XPO4 (exportin 4)
- EIF2B2 (eukaryotic translation initiation factor 2B subunit beta)
- KIF14 (kinesin family member 14)
- NF1 (neurofibromin 1)
- MTOR (mechanistic target of rapamycin kinase)
- EVA1B (eva-1 homolog B)
- NCAPH2 (non-SMC condensin II complex subunit H2)
- COG2 (component of oligomeric golgi complex 2)
- DNM1L (dynamin 1L)

Gene list: CA14
